# mucormycosis

Organism: Rattus norvegicus
Source: Alliance of Genome Resources disease annotations
Evidence codes: IEA electronic annotation

An opportunistic mycosis that results in fungal infection located in sinuses, located in brain, or located in lungs of immunocompromised people, has material basis in Mucorales molds.

Associated genes (3):
- Hbb-b1 (hemoglobin, beta adult major chain): implicated via orthology, IEA based on HBB (Hsa)
- Hbb-bt (hemoglobin, beta adult t chain): implicated via orthology, IEA based on HBB (Hsa)
- Hbbl1 (hemoglobin subunit beta like 1): implicated via orthology, IEA based on HBB (Hsa)

Identifier: DOID:8485
Synonyms: disseminated mucormycosis; mucormycoses
Parent terms: is a opportunistic mycosis; is a Zygomycosis
